Relations of Saccharomyces cerevisiae DAT1 in curated interaction databases, through Pathway Commons

DAT1 interacts with CCR4 (BioGRID) [PMID 29158339]; SSA1 (IntAct) [PMID 19536198]; SSA2 (IntAct) [PMID 19536198].